Disease: IVIC syndrome
Species: Homo sapiens
Database: GenCC gene-disease validity submissions
Identifier: MONDO:0007836

Genes (1):
- SALL4 (spalt like transcription factor 4): supportive (autosomal dominant, Orphanet) PMID:17256792
